Organism: Saccharomyces cerevisiae S288C
Source: Gene Ontology annotations
Aspect: molecular function
Evidence codes: IBA biological aspect of ancestor; IDA direct assay; IEA electronic annotation

Genes annotated directly (10):
- DNA2: enables, IDA PMID:22684504; IEA
- MCM2: contributes to, IDA PMID:18657510; IBA
- MCM3: contributes to, IDA PMID:18657510; IBA
- MCM4: contributes to, IDA PMID:15723534; IDA PMID:18657510; IBA
- MCM5: contributes to, IDA PMID:18657510; IBA
- MCM6: contributes to, IDA PMID:18657510 | enables, IDA PMID:15723534
- MCM7 (DNA replication licensing factor MCM7): contributes to, IDA PMID:18657510; IBA | enables, IDA PMID:15723534
- MGS1 (ssDNA-dependent ATPase MGS1): enables, IDA PMID:11459965; IDA PMID:16251400; IBA
- RAD18 (E3 ubiquitin-protein ligase RAD18): contributes to, IDA PMID:9287349
- RAD6 (E2 ubiquitin-conjugating protein RAD6): contributes to, IDA PMID:9287349

GO term: single-stranded DNA helicase activity
Catalysis of the reaction: ATP + H2O = ADP + phosphate, in the presence of single-stranded DNA; drives the unwinding of a DNA helix.
Identifier: GO:0017116
Synonyms: single-stranded DNA-dependent ATP-dependent DNA helicase activity; single-stranded DNA-dependent ATPase activity; ssDNA-dependent ATP-dependent DNA helicase activity; ssDNA-dependent ATPase activity
Parent terms: is a DNA helicase activity
Child terms with annotated genes: single-stranded 3'-5' DNA helicase activity (1)
